Set: SUCCIMER
Species: Homo sapiens
Database: Harmonizome dataset DGIdb Drug Targets 2026
Link: https://dgidb.org/results?searchType=drug&searchTerms=SUCCIMER
Set type: drug
Association: protein-drug associations by data aggregation and curation
Measurement: association by data aggregation

Genes (7):
PTPN5, DUSP3, PTPN11, PTPN22, G6PD, PLK1, KDM4A
